TIA1 (Homo sapiens): relations recorded in MSigDB transcription factor motif sets

TIA1 has its expression controlled by IRF1; IRF7; LEF1; NRF1; PAX8; SOX9; YY1.